# NEFH

Organism: Homo sapiens
Source: Enrichr library BioPlex 2017
Set type: proteins that physically interact with the named protein or belong to its complex
Resource: http://bioplex.hms.harvard.edu/

Genes (12):
TARBP1 PRKAG2 PI4KA DFFB GPATCH2L NEFM INA PHAF1 FCF1 NEFL CCDC51 CUL1
